rod photoreceptor outer segment
Homo sapiens, Gene Ontology annotations

The outer segment of a vertebrate rod photoreceptor that contains sealed membrane discs that are not connected to the ciliary membrane and containing rhodopsin photoreceptor proteins.

Identifier: GO:0120200
Parent terms: is a photoreceptor outer segment
Aspect: cellular component
Evidence codes: IBA biological aspect of ancestor; IDA direct assay; IEA electronic annotation; ISS sequence or structural similarity

Genes annotated directly (8):
- RD3 (RD3 regulator of GUCY2D): located in, IEA
- CNGB1 (cyclic nucleotide gated channel subunit beta 1): located in, ISS; IEA
- CNGA1 (cyclic nucleotide gated channel subunit alpha 1): located in, ISS; IEA
- ANK3 (ankyrin 3): located in, ISS
- SPATA7 (spermatogenesis associated 7): is active in, IBA; IEA
- GUCY2F (guanylate cyclase 2F, retinal): is active in, IBA | located in, ISS; IEA
- SLC24A1 (solute carrier family 24 member 1): located in, IEA
- ATP1A4 (ATPase Na+/K+ transporting subunit alpha 4): located in, IDA (part of retinal rod cell) PMID:26373354
